Organism: Homo sapiens
Source: Harmonizome dataset InterPro Predicted Protein Domain Annotations
Set type: protein domain
Association: protein-protein domain associations by sequence similarity to domain signatures
Measurement: association by computational motif search

Genes (7):
GDPD4 GDPD1 GPCPD1 GDPD2 GDPD3 GDPD5 GDE1

Gene set: Glycerophosphodiester phosphodiesterase domain
Link: https://www.ebi.ac.uk/interpro/entry/IPR030395
